Organism: Homo sapiens
Source: Enrichr library lncHUB lncRNA Co-Expression
Set type: genes whose expression correlates most with the named gene across public RNA-seq samples
Resource: https://amp.pharm.mssm.edu/lnchub/

Genes (100):
- ACSBG2 (acyl-CoA synthetase bubblegum family member 2)
- ACTL7A (actin like 7A)
- ACTL7B (actin like 7B)
- ACTL9 (actin like 9)
- ADAM30 (ADAM metallopeptidase domain 30)
- ADAMTS9 (ADAM metallopeptidase with thrombospondin type 1 motif 9)
- ASB18 (ankyrin repeat and SOCS box containing 18)
- BOD1L2 (biorientation of chromosomes in cell division 1 like 2)
- BPIFA3 (BPI fold containing family A member 3)
- C16orf78 (chromosome 16 open reading frame 78)
- C20orf173 (chromosome 20 open reading frame 173)
- CCDC144NL (CCDC144A N-terminal like (pseudogene))
- CCDC70 (coiled-coil domain containing 70)
- CCN4 (cellular communication network factor 4)
- CCT8L2 (chaperonin containing TCP1 subunit 8 like 2)
- CIMIP4 (ciliary microtubule inner protein 4)
- CLDN20 (claudin 20)
- CNTN3 (contactin 3)
- DCHS2 (dachsous cadherin-related 2)
- DEFB116 (defensin beta 116)
- ELOA2 (elongin A2)
- ELOA3BP (elongin A3 family member B, pseudogene)
- ELOA3DP (elongin A3 family member D, pseudogene)
- ELOA3P (elongin A3, pseudogene)
- FAM24A (family with sequence similarity 24 member A)
- FAM9C (family with sequence similarity 9 member C)
- FAT3 (FAT atypical cadherin 3)
- FAT4 (FAT atypical cadherin 4)
- FSCB (fibrous sheath CABYR binding protein)
- GARIN3 (golgi associated RAB2 interactor family member 3)
- GK2 (glycerol kinase 2)
- GSTT4 (glutathione S-transferase theta 4)
- H1-7 (H1.7 linker histone)
- H2AC14 (H2A clustered histone 14)
- H2BC11 (H2B clustered histone 11)
- H2BC13 (H2B clustered histone 13)
- H2BC14 (H2B clustered histone 14)
- H2BC17 (H2B clustered histone 17)
- H2BC18 (H2B clustered histone 18)
- H2BC7 (H2B clustered histone 7)
- H4C2 (H4 clustered histone 2)
- H4C5 (H4 clustered histone 5)
- HMGB4 (high mobility group box 4)
- IGSF10 (immunoglobulin superfamily member 10)
- IL17RD (interleukin 17 receptor D)
- IRGC (immunity related GTPase cinema)
- KIF2B (kinesin family member 2B)
- MARCOL (MARCO like)
- MGAT4D (MGAT4 family member D)
- MMP16 (matrix metallopeptidase 16)
- MTRNR2L8 (MT-RNR2 like 8 (pseudogene))
- MTX3 (metaxin 3)
- ODAD2 (outer dynein arm docking complex subunit 2)
- OR10D3 (olfactory receptor family 10 subfamily D member 3)
- OR10W1 (olfactory receptor family 10 subfamily W member 1)
- OR12D3 (olfactory receptor family 12 subfamily D member 3)
- OR2B3 (olfactory receptor family 2 subfamily B member 3)
- OR51V1 (olfactory receptor family 51 subfamily V member 1)
- OR6A2 (olfactory receptor family 6 subfamily A member 2)
- OR6C65 (olfactory receptor family 6 subfamily C member 65)
- OR8B12 (olfactory receptor family 8 subfamily B member 12)
- OR8B4 (olfactory receptor family 8 subfamily B member 4)
- OR8B8 (olfactory receptor family 8 subfamily B member 8)
- OR8D2 (olfactory receptor family 8 subfamily D member 2)
- PCDH18 (protocadherin 18)
- PIGL (phosphatidylinositol glycan anchor biosynthesis class L)
- PRAMEF18 (PRAME family member 18)
- PRM1 (protamine 1)
- PRM2 (protamine 2)
- PRR30 (proline rich 30)
- SCP2D1 (SCP2 sterol binding domain containing 1)
- SNTG1 (syntrophin gamma 1)
- SSMEM1 (serine rich single-pass membrane protein 1)
- ST7 (suppression of tumorigenicity 7)
- SUN5 (Sad1 and UNC84 domain containing 5)
- TAS2R19 (taste 2 receptor member 19)
- TAS2R20 (taste 2 receptor member 20)
- TAS2R30 (taste 2 receptor member 30)
- TAS2R31 (taste 2 receptor member 31)
- TAS2R39 (taste 2 receptor member 39)
- TAS2R43 (taste 2 receptor member 43)
- TAS2R46 (taste 2 receptor member 46)
- TERB1 (telomere repeat binding bouquet formation protein 1)
- TEX44 (testis expressed 44)
- TEX47 (testis expressed 47)
- TMPRSS12 (transmembrane serine protease 12)
- TPD52L3 (TPD52 like 3)
- TSHZ2 (teashirt zinc finger homeobox 2)
- UBQLN3 (ubiquilin 3)
- USP22 (ubiquitin specific peptidase 22)
- WDR73 (WD repeat domain 73)
- WIF1 (Wnt inhibitory factor 1)
- ZBED4 (zinc finger BED-type containing 4)
- ZCCHC13 (zinc finger CCHC-type containing 13)
- ZFHX4 (zinc finger homeobox 4)
- ZIM3 (zinc finger imprinted 3)
- ZNF286A (zinc finger protein 286A)
- ZNF462 (zinc finger protein 462)
- ZNF624 (zinc finger protein 624)
- ZNRF4 (zinc and ring finger 4)

Gene list: DPP10-AS3
